Organism: Homo sapiens
Source: Enrichr library ARCHS4 Tissues
Set type: genes most highly and specifically expressed in a cell line or tissue across uniformly processed public RNA-seq samples
Resource: http://amp.pharm.mssm.edu/archs4

Genes (2315):
UBE2Q2P1, HEG1, ZNF599, RPL21P11, DTWD1, PMP22, AGBL1, MAML2, ARGFXP2, ME1, IGF2BP1, FTLP5, SNX19P3, CACNA2D1, MXRA8, SHOX2, GLIS3, NAV3, ADAM12, PIP5KL1, FOSB, SPATA31C1, ADAM3A, OAF, MMP14,
CRISPLD2, URGCP-MRPS24, TIPARP, LRP1, LOXL2, AKR1C1, FGF5, CREB3L1, PPP2R3A, WFDC1, ELOCP33, SERPINE1, IFITM8P, AMY1A, ANKRD45, OR10Y1P, SLC36A2, NPAS2, LDHBP1, FBN2, GLT8D2, CXCL12, FADS1, CNP, METTL15P1,
CCND1, OLFML2A, KIRREL1, GUSBP5, ENPP7P4, PMCHL1, MOXD1, COX6B2, ZNF876P, SBSPON, GAPDHP21, FYCO1, ATP5PBP6, TNS4, GSDMC, GSTT4, STRA6, NPM1P22, RPL34P6, ADAMTS2, TINCR, RHOC, PARP4P2, HMGN1P18, PIWIL2,
CLDN11, FGF2, BDKRB1, DNAJB4, KIAA1755, STC2, SNTB2, PCDHA9, KRTAP9-6, TWF1, HOXD11, ASS1P7, WNT2, MOSPD2, HERC4, DST, CRYBB2, SENP8, SNAI2, PHYHD1, NDFIP2, FLNC, FAM221B, PSG6, SPON2,
PMCHL2, SPATA31A7, PPIAP19, IFITM3, PXDC1, C1S, GJC1, ATP5F1EP2, PSMB5, MTATP6P2, CKAP4, EEF1A1P38, EEF1A1P34, TTC8, IGFBP3, NPHS1, GAPDHP68, RAB32, IFIT5, DDTL, FAM162B, SDC4, AKIP1, ZCCHC24, EGR1,
SLC39A7, HOXD13, GAPDHP38, PAPPA, RPL15P18, SSC5D, TBX3, MPZL1, CAVIN3, EXOC3L2, DNAJA1P2, BHMT, OSR2, MED8, SRPX, ALPK2, GAPDHP24, PSME2P2, SYCP3, NQO1, MLPH, LRP11, MXRA5Y, GAPDHP60, MMP3,
ACTG1P15, MNAT1, ACTG1P1, P4HA1, CSNK1A1P1, GP2, INSYN2B, ACTG1P24, RNF223, FAT4, TEAD3, DHDDS, GNG12, LMNA, SLC12A8, ACTL11P, PRAMEF1, KHDC1, KDELR2, PYCR1, ZNF724, CDR1, RPL23AP41, CCNG1, DLC1,
ADAMTS6, FTL, ACTA2, RPS3P7, FGF7, ALCAM, AIPL1, ADGRG6, ADIPOQ, YAP1, UCHL1, SLIT3, TNFRSF11B, HSPB2, SERTAD1, COPB2, UTY, ARHGAP29, ZNF90P1, ATP5F1AP3, MAP1B, F2RL2, RPSAP2, EVC, GLRXP3,
OLA1P2, FDPSP1, IL15, EEF1DP1, MYO3B, ATP1B4, WTAPP1, MTCO1P53, UGDH, RPS3P6, IGFBP7, STARD13, NAP1L6P, YWHABP2, SPRED3, PPFIBP1, GPR176, RNF150, PRKY, RPS27L, CNN2P4, FZD2, EOGT, NAMPTP1, TMEM191C,
HSPB3, ETHE1, RFX8, IFT56, RPS27P20, SNX5P1, ZSCAN22, TIMP3, KITLG, CCDC200, CD276, RBM43, TNC, IFI16, CDH11, RPL5P1, CFH, RPS26P55, EEF1GP5, PLAUR, EIF1P7, ITGA3, ARSK, ARSG, SHOX,
LRRN4CL, KCP, TGFB1I1, MYL6P3, MEIS1, WEE1, SPMIP8, EML1, ENPP2, SLC16A7, GAPDHP25, TXNP4, FOXL2, SYT15, MUC15, RPL18AP7, CTHRC1, HSPA9P1, GSDME, MMP11, HMGA2, TULP3, ZNF492, DENND10P1, EMP1,
EGFR, HSP90B3P, TMA16P2, IL12B, SCN11A, NIPAL2, GAPDHP31, TBX5, BMAL2, CKAP2L, LDHAP5, LRRC37A7P, FOXL2NB, ANTXR1, WNT5B, GBE1, ANKRD28, VSTM1, OSTCP5, SYNPO2, ACAT2, ETV5, EEF1A1P28, ODAD1, RAP1BP1,
MRPL30P1, GAPDHP72, COL11A1, ACTG1P23, PTN, FST, NF2, GAPDHP66, NPM1P19, RHOJ, DKK1, OR9Q1, P3H4, ZNF90P3, RPL19P21, HSPG2, RPSAP28, SEPTIN10, ADAMTSL1, TMEM119, EEF1A1P16, PSORS1C1, NFIC, BEND2, DDR2,
SLC8A1, TIGAR, KCNN2, PLAT, PMM1, MEIOC, NPM1P50, SLC35B3, CEMIP, PRR23C, CDH18, MEIS3, NOTO, LDHBP2, RAB23, UNC5B, EPS8, PLEKHA4, NUCLEOLINP1, TMEM256-PLSCR3, ATP2B4, LRRC49, TUBB2BP1, PEAR1, RRAS2,
FOXC1, PLSCR4, P3H2, NBPF3, MLF2, KLHL35, FAM178B, WIPI1, TUBBP9, RPSAP24, EIF4A1P4, ERO1A, BPIFB1, SLC38A11, NID2, ARL1, ASB18, SERPINE2, UBL4B, RPSAP63, FLT1, LRRC19, ZNF157, POLE4, RNF222,
SLC39A9, RPS18P12, COL13A1, EFEMP2, SASH1, SMTN, EEF1A1P42, RPL5P30, JCAD, TRAM2, ADAM9, UBBP1, ACTG1P11, EPHX4, MSMO1, RPL21P23, SDCBPP2, ASS1, SMPDL3A, HRK, GDF6, AEN, LIPA, SH2D6, RPL7P26,
COX20P1, LRP6, NUPR1, BNC2, CNN3, TIMP2, COL27A1, MAP1LC3C, FKBP10, FBLN1, ADGRD1, PNPLA1, RPL23AP87, LSM1, BOLL, TMPRSS7, CAGE1, PLA2G2C, MRC2, RSPH10B2, INPP4B, ADRB3, RAET1G, GTF2IP11, TMEM239,
RPL9P32, HECW1, IL13RA1, ANO10, CPT1C, OR4A14P, PSG1, SLC6A11, GPR173, UBE2CP3, SGK1, MTHFD1L, MACIR, SPCS2P1, SATB2, CYP51A1P3, RPL10P1, QPCTL, LRRC37A13P, SORBS3, TNFRSF19, PRTFDC1, JSRP1, RPL5P18, NBPF2P,
PSG10P, HSBP1L1, SYCP1, ACTBP7, PARVA, KATNAL1, RAET1E, PALLD, PDZRN3, HOXD10, AARD, RPSAP42, PDIA5, PIEZO2, PSG5, DNAAF6, CEP112, SRGAP1, RPL3P11, AMIGO2, PLOD1, BSND, SPATA20, DIRAS2, RYK,
DMC1, CIMIP2A, NDST3, MKX, TANC1, SLFN5, RAP2B, TSC22D2, FAM133CP, IKBIP, LINC00933, HSPA8P7, HSPA8P16, SLC16A4, STEAP2, NDUFA9P1, RIN1, MBNL2, GAPDHP19, TMX3, ATP5PBP3, AKR1B1P2, MTCO2P22, USP9Y, ANGPT4,
FKBP9, IPO8P1, TRIM16L, PKIG, ROBO1, RPL29P30, FAIM, RPSAP61, EEF1A1P11, EEF1A1P12, SIX1, DNAJC22, LCTL, GAPDHP46, SLC6A14, ANKRD19P, ZNF969P, S1PR2, TSHZ1, PTGS1, DAW1, TUBBP6, DMBX1, THBS1, PHLDA3,
ATXN1, KRT8P44, KIRREL3, PRRX2, COG6, FBN1, ABLIM3, MCOLN3, TCEAL3, ATP6V1C2, TMEM47, TERB1, BCL10, HSPD1P11, NXN, APCDD1, TIMP1, SAMD4A, BDNF, OTOA, STC1, SUCLA2P1, ITGA11, VKORC1, CASP1,
RHOBTB3, NUMBL, FILIP1L, HAS2, S100A11, SULT2B1, CYP8B1, RPL21P1, F10, ANKRD29, RNF217, TSLIG3A, PNLIPP1, RPL7L1P1, METTL21EP, GLIS1, WASHC2EP, HNRNPA1P36, GRIK2, ACAN, FBLN7, RPL7P61, FUT2, MTCO1P2, MED15P9,
RPL21P8, UAP1L1, P3H3, BORCS7-ASMT, TAS2R4, BLOC1S3, RPL29P28, TGFBI, MKRN9P, PLEKHH2, TXLNA, STAT2, SEPTIN7P5, LDHAL6CP, ACTG2, FTLP17, GPR82, TWIST2, PKD2, GLRA3, HIGD1AP11, SHC1P2, PRICKLE2, GLI3, ZNF521,
EXT1, NAB2, RBMS3, COL12A1, SLC38A2, SPOCK1, EEF1A1P1, BDP1P, HS3ST3B1, CSPG4, VGLL3, HSD17B13, ENG, TCAM1P, DSG3, PRORY, ADH5P4, SLC5A5, SDCBPP3, CEACAMP10, AGBL2, RBMY2FP, SHCBP1, CAMSAP2, GAPDHP29,
FRMD6, GAPDH, EDA2R, MATN2, MUC12, RPS4Y2, ACTG1P9, RHOQ, MFAP5, ID3, KDELR3, WWC2, TMEM41B, MTCL1, PRMT8, COL3A1, ADAMTSL5, PIGK, EEF1A1P33, PAEP, EVA1A, NBPF10, UGCG, TTLL10, RDH10,
AKR1D1, GAL3ST4, UPK1B, FKBP1C, XRCC6P5, OLFML3, RPL12P21, MICA, MED18, RPS16P9, USP53, EEF1A1P10, SH3TC2, ADAMTS5, GLIPR1L2, ZNF702P, MYLK, PSG4, ZC3H11B, KLF17, PODN, C1DP1, BCL2L15, PGM3, CDHR4,
MRPS36P1, S100A6, IRX5, SPATA21, GAPDHP64, YWHAZP6, DMKN, GAPDHP23, RPSAP69, PHLDB2, PINLYP, DIAPH3, GAPDHP76, CRYAB, C1R, NR2F2, LGSN, NPM1P39, RPS27AP3, PLS3, NLRP10, NBPF15, DYNC2H1, GUSBP3, PSMC1P2,
SCN5A, C6orf163, HIC1, ITGB1P1, MT1B, DCDC1, GGT6, CALM2P4, ZNF442, PLPP3, EEF1A1P27, CCBE1, RPL5P34, GTF2H1, ADM2, GXYLT2, TCERG1L, TMEM98, TPM4, GOLT1B, GAPDHP69, OLFML1, TMA16P1, SMAGP, KRTAP1-5,
KIAA1549L, RPL3P8, B9D1, GPR26, ITGA5, TRIM5, PTGR1, BNIP3P37, PPP1R3C, MT1L, WNT3, ITGA8, FKBP9P1, RCN1, PCDHGB8P, HNRNPA1P14, AJUBA, RPS19P1, TRIM59, EIF4EP2, FOXF1, RPL8P2, FIBCD1, TMEM60, TWSG1,
OAZ3, PFN2, G6PD, MPP4, SERPINB6, FNBP1P1, SNX18, NHERF2, CHRNA5, KRT19, ARMC9, OPN1SW, RPL5P29, HSPA8P5, BOC, RPL7AP38, ERBIN, RAB34, ARHGAP11A, RRAS, EPAS1, PHLDA1, TLL2, CLMP, CALHM2,
PDXDC2P, CLEC3A, ADAM1B, IAPP, RPEP1, CSRP2, RP9P, COMP, RNF152, EEF1A1P21, FBLN5, MME, NPM1P24, MYL12BP2, GAPDHP71, PNLIPRP1, IL13RA2, RPL10P5, INGX, ADH5P3, SLC7A11, HTR1D, XAGE5, SLC23A3, RPL12P1,
FMN2, RPS15AP11, ANO4, TAF1B, CCT7P1, GAPDHP73, HOXA11, ECE1, EMILIN3, NAP1L1P1, ABHD1, COL16A1, COL1A1, LRRC37A5P, NANP, RPS11P5, MTND4P30, TAF1L, KRT18P60, EEF1A1P29, GDF5, PPP1R3G, NSRP1P1, PAX3, SEC63P1,
FKBP7, CHAC1, RPL3P9, THSD4, RPL5P15, COL8A1, C8orf34, NYAP2, IFNWP19, COLEC12, GBP3, CHRM2, TOR1AIP2, DUSP14, VSIG1, SERINC2, GAS6, LMO7, GAPDHP33, TBL1XR1, TMEM52B, CAVIN1, COBLL1, TPI1P2, CTTN,
PTPN14, MRGPRF, FOXD1, SYDE1, ZNF16, TRPC4, ACTBP11, HSPA8P1, LSM12, YWHAZP2, RIN2, RPL21P106, SGIP1, HSP90AA6P, TMTC3, ARIH2OS, SSX2IP, CRYBG3, FOXL1, COLGALT1, ACTR3C, GAPDHP75, CCNB3P1, IL1R1, VDAC1P7,
YWHAZP7, FUT2BP, KRT15, CLIC1P1, NPM1P35, PRXL2C, PROCR, TIPE3, SOWAHC, SOCS5, RPL7P47, L1CAM, CDC42EP2, FSTL1, ATL3, SLC25A43, RPL5P13, GAPDHP63, C2CD4A, RPS2P45, HMGB1P21, CACNA1C, CTRC, PTGES, SHC1,
GPX8, RPL23AP97, IL23R, NR2F1, RPL3P1, GOLIM4, SELENOM, THY1, S100A11P2, EHBP1, GDNF, GRIA3, FBXO43, PCDHGC3, BCL2L14, ATP8B3, HS3ST3A1, FTLP10, DNAJA1P3, PCOLCE, GAPDHP55, WBP2NL, NDE1P2, RPS20P22, ZNF516,
ACO1, HYAL4, S100A3, ITGBL1, NIPAL3, PPIAP1, NBPF20, NEXN, ANKRD30BP2, RPSAP46, PABPC1P11, TMTC1, LDHAP7, ARHGEF10, ZFY, SH3PXD2A, ADH5P2, BAG2, RND3, KLHL27, EEF1A1P30, PKMP5, MXRA5, RAB3B, NEK7,
SHROOM1, TTC39C, EEF1A1P4, NLRP11, PDGFRA, PCDHGB6, CRIPTO3, ZMAT3, TBC1D19, NRG1, GTF2F2P1, NES, NRP1, SGCB, ACTG1P14, MSRB3, LEP, ETF1P2, FGF22, CCDC158, CCDC81, PBOV1, MITF, CPZ, COL6A2,
OAT, RPL21P7, TLCD5, AOX2P, RNF207, TVP23C, SLC35F6, CNN2, MGLL, PSAT1P1, PDLIM7, ADH5, EDEM1, RPL7P38, HTRA1, SVEP1, BMP1, ZFHX4, TNS2, KCNMA1, TSGA13, OR51E2, ADIRF, RPL15P1, VCL,
NPM1P32, LY6K, PLIN3, KRT34, TRIM7, SYNJ2, IZUMO2, SMAD9, FRRS1, SPATA1, TRIP6, MGARP, SIX4, ARF4, ARF6, MTCYBP18, FNIP1, MTMR9LP, BANF1P3, PTPRK, WNK4, TEDDM1, IFITM9P, IZUMO1, RPL3P12,
TRHDE, NNMT, CNTD1, RPL21P127, SYPL2, MAP1A, INHBA, AQP6, ZNF716, CORO1C, LDHAP3, AFAP1, TEAD1, CFL2, ARSB, CHCHD3P2, CIBAR1, PRPH2, MTND1P10, MED31, CABYR, RPL10P3, CDH13, CYP4B1, ESPL1,
AGXT, CDH2, GSTM3, GDF15, UBE2Q2P2, LRCH2, PLA2G2D, TMEM35B, DSTNP4, VDAC1P11, RFLNB, UCN2, MYPN, E2F3P2, FOXC2, PTPN13, CDK7, ARHGAP18, APCDD1L, IFI27L2, CDK15, RPL21P12, RAB42, EEF1A1P24, VASN,
HNRNPA1P44, RPS6P20, CAP2, SCN8A, BNIP3P28, RIPPLY3, PALM2AKAP2, ACTG1P19, SLC35G2, RPL3P6, SYDE2, RARG, CALD1, SAMD11, IGFBP5, ADAM5, RPL17P26, MTCO1P22, NIPAL1, APOD, FAM86FP, ACTG1P20, RWDD2A, PRDX2P1, GPAA1P2,
OSBPL3, ELF5, PCDHGA6, SLC52A1, ATP1A4, LPAR1, SLC25A1, RCN3, ACTG1P18, S100A4, MLANA, CAMK2D, SPATS2L, OSR1, NABP1, RPS4Y1, PITX1, CGA, DAAM2, CHST3, CPS1, CFI, SEPTIN10P1, LRRD1, ALDOAP2,
CLIC4, EEF1A1P8, SLIT2, COL28A1, MTCO1P19, NPM1P21, SRPRB, COX7A1, SLC47A2, MT1E, ODCP, ITGA2, GOLGA6L22, DSTNP2, SIM2, ADGRA2, SAR1A, RPS19P3, CYB5R2, IGFBP4, NCCRP1, PAPSS2, TREH, CFHR3, FHL1,
POU2F3, EIF5AP2, ACTBP14, RPL29P14, TCEAL9, ACTP1, DUXAP7, SEMA4F, RPL21P4, FNDC3B, HSPA8P18, SCARA3, GYG2P1, NPM1P51, CDY4P, DYRK4, ADAM19, ORAI3, PKMP1, TCEA3, PSMA2P3, SUN3, SNX24, MRPS17P1, RPL5P17,
HMGB1P8, LOXL4, H2AC11, MYL6P5, RPL21P132, RPSAP21, GRM6, CAPZA1, KLF17P2, RPL5P8, GAPDHP1, EIF3IP1, RPL29P2, MGST1, P4HA2, CCDC89, RAP2C, WASF3, COL4A2, KCTD9, SDC1, SSTR1, SERPINH1, GALNT15, FAM186A,
TUBB6, AICDA, IFITM2, SULT2A1, RTL8A, DHRS3, TUBAP2, CNN1, LAMA2, ANKRD62, RBFOX2, NDUFV2P1, POMK, SEMA3C, BMP4, PSG2, SPMIP11, CEACAM22P, GPC1, ANGPT1, NDUFAF2, PCDH11Y, ALDH1L2, MMP2, NANOGP1,
CCDC150, FTLP1, IFIT3, MOV10L1, RPL7P33, HACD1, LAYN, NLGN4Y, TRIP13, HNRNPCP6, HMGB1P39, PNPLA3, MASP1, CNRIP1, DPYSL2, DSEL, RHBDF1, TNFRSF12A, CCL16, LDLRAD1, STEAP1B, YWHAQP6, MARCKSL1P2, RPL5P6, RPL21P129,
POLH, NRSN2, CCDC8, TFAP2A, ITGB1BP1, SEPTIN7P1, RPL21P131, VWCE, ALDH3B1, DCN, ISL2, RGMB, DCUN1D3, NPM1P10, TPTE2P6, TMEM39A, RHOD, PLP2, TPM1, PRNP, CLUL1, LRRC15, ACTBP9, WNT7B, ZNF221,
CC2D2A, FUT6, DEPDC4, LMCD1, FGFR1, ART3, ADGRD2, COL6A3, RPSAP45, THBS2, PIWIL3, HOXC10, FBXW10, FTLP2, CSDC2, RNASE4, AKR1B1P7, GAPDHP65, GPRC5A, ASS1P9, SSR3, SAMD5, SNAI1, AUNIP, LATS2,
ULBP1, TAX1BP3, PNPO, FAM86DP, SNRPFP1, RPL29P24, ARHGAP42P4, SGCD, PCDHGA8, GAPDHP15, LAMA3, MRPS24, CNNM1, ANXA2, MET, PDCD1LG2, FAM229B, RPL12P27, NPFFR2, FAP, SIM1, RPL29P19, PCDHGB4, LGALS1, XKR5,
PCDHGA5, PODNL1, CAV2, TEX11, CSF1, AHRR, MEIS2, GBA1, GSG1, RPL36AP41, CEACAMP1, SLC36A3, PSG3, RPL15P2, MAGOH3P, TPTE2P2, LMOD1, BTBD19, SLC25A21, GPR161, ADCY9, ASCC3, MSANTD3, SEC31A, SLC6A4,
KIAA1210, MMP10, TAGLN, RASSF8, KRT8P3, SMIM10, KCNA7, SULF1, BMERB1, CFAP263, ADAMTS12, DHX8, RTL8B, HSPA2, ATP5MGL, MARCHF4, SLC35D1, TPBG, ZCWPW2, ATP5PDP1, NLRP8, PXK, GLRX, EEF1A1P32, RPL5P26,
TXNP6, BDH2P1, RPS23P2, MTRNR2L3, IL6ST, TCEAL7, HNF1A, RPL21P2, SFXN3, PPIC, WNT5A, MAGEB10, SCN9A, EPG5, RASL10B, MTCO3P22, SEMA5A, BIRC5, DNAJB7, PPIAL4F, GALNT5, EEF1A1P25, YES1, RPSAP11, DGKB,
DUSP5P1, EEF1GP1, CLVS1, S1PR3, CRABP2, DMBT1L1, GSDMA, PSG8, RPL5P24, SUGT1P3, ANGPTL2, KLK7, HOXA13, UNC45B, CNBD2, EHD3, SHROOM3, YWHAQP5, SERPINB8, TENT5A, NPM1P12, KRTAP2-3, ZDHHC8BP, HSPE1P10, SEC24D,
SEPTIN7P6, CYP3A43, KCNG4, KANK2, NIFKP4, ASPH, CCDC80, ZIK1P1, RECK, PLPP4, SEC13, LRRC8E, RPL36AP15, PTEN, ABCA1, ARF4P1, EMP2, TPM2, GDF5-AS1, ADAM29, OR13I1P, CDKN1A, CAV1, CTSB, RPL7P12,
RPL7AP33, SMPD4P1, RPL4P2, NPM1P33, RPSAP52, GLYATL2, SERPINB7, FAM86KP, ASNSP1, CPA4, GAPDHP61, ACTBP8, SUCLG2, MYO1C, RPL36AP33, AIFM2, GAPDHP2, LCA5L, MTCO1P25, CPXM2, RPL36A-HNRNPH2, XYLB, PCDHB13, BICC1, TBX6,
HNRNPA1P6, FABP3, NPM1P8, EEF1A1P17, RPL12P11, FZD7, MAB21L1, PRKG1, RPL7P41, MSANTD1, NBPF17P, SNX6P1, DOCK5, CBR1, MAP3K15, S100A16, SNRPEP2, NBPF14, FAM114A1, PTPRG, MOCOS, IARS2P1, SLC25A5P2, UBA52P3, POTEKP,
CACYBPP2, GPR22, FKTN, NECTIN3, FBXL7, TNS3, TAT, DYNC1I2P1, VEPH1, RPSAP53, POPDC3, CNTNAP1, EEF1A1P3, EIF3EP2, IGF2BP3, H2BC15, CCN3, FTLP3, LRRC36, CA12, PCDHB11, TFAP2C, GCM1, TLCD2, COL5A2,
TJP1, ARID5B, FLG2, KRABD1, EPS15P1, KCNMB3, MYOF, VDR, SACS, PDILT, PRDM1, SLC38A4, TPI1P3, ARSJ, SFRP1, ZHX3, FTLP8, SEC23A, DZIP1, NALCN, PERP, C1QTNF2, HOXD9, SEMA3A, PRSS23,
S100A10, MORC4, MRPL17, IL11, ANXA1, CCDC27, DSE, TRPS1, EIF2S2P4, BMS1P16, RASSF9, RPL5P25, FERMT2, ANKRD30B, RPL21P135, MBL1P, COPB1, ACOXL, PPIAP11, WFDC8, PHACTR2, PRDX3P2, MID1, CYP51A1, BEND6,
ITGB1, HSD3B7, NTF3, ABCC13, PARPBP, GJA1, RWDD2B, LOXL1, ZNF215, PTK7, SLC38A6, CORIN, LAMB4, GAPDHP74, KIF23, ASB11, MTCO3P21, AHNAK, TCEAL1, PYGO1, HSPA8P8, KRT8P4, EEF1A1P15, SKA1, MYL6P1,
HSPE1-MOB4, SF3A3P2, CALU, MAP7D3, PDZD11, TOB1, AXL, GRAMD2B, HMGN1P10, RPS18P9, HIBADH, MTND4P35, RANBP17, EVA1B, RPS8P3, TUBG2, SGCE, CLEC4M, OTUD6A, RAET1K, MYL9, FBLIM1, SHROOM2P1, RBBP4P1, ACTR3P2,
POLR2L, MAGEA10, CD63, IGFBP6, CYP2B7P, MYL12BP3, LAMA4, NCKAP5, PDE5A, RNFT1P3, BCAT1, CCT5P1, PELO, TPST1, TAF13, OLAH, SIGLEC11, GULP1, RPL3P3, SPAG4, ZNF563, FN1, NIBAN2, OSTCP6, ARHGEF39,
RALGPS2, FBXO36, P4HA3, NPM1P31, PRLHR, VSTM4, ARPC3P5, TRAK2, NPM1P5, TRIM16, TFPI2, CD248, CNEP1R1, AMOTL1, FUT8, MYLKP1, PTMAP8, NXNL2, ATP8B1, PSMD10P2, MTCO1P42, LGALS3, MTCO1P15, PLAC9, CSMD2,
ITPRIPL2, NACA3P, HSD11B1L, GAPDHP20, RD3, SRPX2, EEF1A1P22, AKR1B1, ZNF230, MORN2, SLC30A4, ACER1, MFSD2B, DRAM1, PDGFC, CD109, PDE11A, MFAP2, MYL10, SLC41A2, BLZF2P, CD44, TUBB3, TBX15, BAG4,
PGRMC1, KLF2P4, GAPDHP70, DNAI4, DCBLD2, ASAP1, SLFN12, TEKT4P2, CTIF, PIWIL1, GABRE, TMEM78, MMP19, FAM197Y6, AGBL4, PTGFR, NPM1P14, LY96, CYP4F8, RHBDL2, ACKR4, C1GALT1C1, RPSAP39, SLC30A7, PTS,
VPS35P1, VMP1, LAMC1, IQCC, IFNE, TRPM1, KCNAB3, RARS1, BTBD10P1, FDPSP8, RARS2, CERCAM, GNG11, POU5F1P5, DIO2, LAMB2, HDLBP, JAM3, ZYG11A, TMPRSS11BNL, RPL29P25, SSPN, TIMCCP1, GPX1P1, CDR2L,
RPSAP47, PARD6G, AKAP12, FTLP14, STOM, POU5F1B, PARD3B, BGN, YWHAZP3, CUL4B, SYNC, GAPDHP67, ASMT, BDKRB2, CELA2A, RPSAP57, NAIF1, GPX1P2, XRCC6P1, CSNK1A1, ILK, SPECC1L-ADORA2A, MYO1B, SPOCD1, RPL7AP28,
IFNW1, CD300LG, GBP1, REXO2, LAP3P2, OSMR, PLPPR4, EEF1A1P2, SUSD5, SLC25A24, RPL39P5, ACVRL1, LTBP2, CIBAR1P2, DUSP19, RPL3P10, ADRA1A, ARHGAP23, ANPEP, DNM1P46, TUSC3, LACTB2, TUBBP1, HEPHL1, BNC1,
DKK3, INHBE, LDHA, NID1, ZNF578, PRKD1, HNRNPA1P32, COL6A1, FOXQ1, MDM2, KCTD10, PLEKHH3, IRAG1, TCIM, OR1Q1, NANOGNB, BDH2, VAMP3, RPL23AP8, PSG9, DIPK1A, OR6K1P, CREB3, UBTFL11, KARS1P2,
ODAD2, SMIM31, TMEM105, SUGCT, GABRG3, ALDH1A1, RPL7P56, TBX18, TEX29, ABCC4, EIF5A2, EMP3, MMP1, BAG3, ZEB1, CCNHP1, AEBP1, NAALADL2, DDX3Y, REEP3, CD59, PPIAP24, RPL21P10, CEBPD, GAPDHP32,
GAPDHP44, APOC1P1, AVPI1, APBA1, RBBP4P4, OSTC, ARHGAP24, RPS3AP12, GRM7, TSHZ3, EFHB, RPL21P120, RPL13AP6, HSPA8P9, EEF1A1P14, FAM20C, RPL5P27, DCUN1D4, CALM2P3, RPS18P13, STK32A, RPL5P33, SPEG, TBC1D27P, FZD6,
ACTG1P12, EME1, SLC25A5P1, DNAJC3, PHKG1, CALM2P1, ANXA8L1, IRS1, KIF26B, RAI14, IQCJ-SCHIP1, CCN2, ZNF99, COMMD8, CMKLR2, FAM180A, UBA52P8, CDK7P1, MTCO1P24, FAS, SPCS2P4, LARP6, ACTBP1, ERGIC2, KCNG1,
JAZF1, TMEM17, SPATA18, RPSAP3, COL7A1, SH2D4A, MARCKS, MRAS, ACTG1P21, DCBLD1, APOBEC3C, MISFA, CCN1, STON1, POGLUT3, GSTT1, KCNRG, CTSK, CDC42EP3, RPS5P3, SCDP1, CCDC102B, MYL12BP1, RPL21P5, MDS2,
ATP10D, PRR19, GALNT6, DDAH1, CCDC71L, DUSP7, LDB2, TMEM14A, HSPE1P3, SH3D19, ASS1P10, GAPDHP37, GAPDHP40, PCDHB9, PRIM2, SCRN1, SLC10A6, FER1L5, LRIG3, RBMS1, LIMCH1, VEGFC, LDLRAD2, SALL1, GLMP,
AKNAD1, PRSS3, TRPM8, PHLDA2, PRRG1, TXNRD1, TBC1D23, FAM9C, CDC42EP1, KCTD19, LOXL3, REV3L, TPI1P4, KRT42P, EEA1, YIPF5, PSG7, SERPINB2, LPAR3, ZNF518B, PCDHGA1, FTLP15, CCDC62, ENAH, SEPTIN11,
RP1L1, ADRA1D, COL4A1, TMEM263, CRPPA, HOXC9, PPARG, FAT1, OXTR, DENND2B, EEF1A1P7, SMARCA1, GFRAL, CLLU1, LIMA1, SNX7, PTX3, TRIM6, PRRX1, SLC66A1LP, GLTP, RTBDN, KISS1, NOX4, ITGA10,
CYP17A1, SNX19P2, DAB2, FHL2, TSPYL5, FOSL1, ZNF790, AMOTL2, ADAMTS1, ABCA13, PGF, RPL32P34, EEF1A1P36, EIF4BP7, GRK7, EEF1GP4, CLEC4C, RPL17P50, SACK1G, NFATC4, STEAP1, IFITM1, RSPH10B, PTGIS, PDE7B,
CRIM1, TBX2, RAB36, CLOCK, ANXA5, GGH, MOCS2, PCDH18, TDRD12, KCNC2, LAMB1, RPL17P17, MIR1915HG, NUDT6, ACTG1P10, USP9YP3, COL5A1, GAPDHP39, FOXF2, TLE4, PPIAP28, SMURF2, ZNF2, PANO1, OSTCP2,
RPL7AP14, NKIRAS1, NPM1P42, ARHGAP42P5, YWHAZP5, TBX4, CTF1, CTSL, NOX5, ZBTB38, XPC, CCDC38, MTCO1P14, CNN2P1, HCFC1R1, RPS5P2, ALDOAP1, HOXA10, IGF2, NME2P1, GAPDHP41, SELENBP1, CDKN3, TGFBR3, HSP90AB2P,
GAPDHP14, OPRK1, ZNF486, MINAR2, RPL21P103, ANKRD7, SLC25A41, ACTBP6, CHN1, SEMA3D, NPM1P48, BLID, ID1, TXNP1, POLN, OR7D2, FAM171B, AMY1B, IGF2BP2, PRR27, PXDN, RPL21P111, TEX13D, UBE2D3P2, SEC14L4,
RPL5P12, TRL-AAG2-3, MEAK7, SPACA9, SEC22B, ACTBP2, BMPER, NT5E, PPP1CB, PTGIR, RAB31, VWA5B1, CASP16P, IGDCC4, RPL23AP83, RPL12P10, GLI2, WWTR1, HSPB6, FBXL2, TBXA2R, RPL3P5, WNT9B, EHD2, ONECUT3,
GLDN, KIF18A, CCDC74A, SLC12A3, RUNX1T1, ADAMTS7P4, CTTNBP2NL, COL1A2, PDLIM1, ANXA2P2, NPM1P9, NFIX, CHURC1-FNTB, ELL2, UNGP1, SMAD3, MTND2P12, GAPDHP58, RPSAP4, DAND5, TMEM158, SERPINH1P1, DUSP10, RPL12P38, ENPP1,
NR1I3, COPZ2, EEF1A1P19, SLC16A2, PDLIM2, FAM9B, ANKRD16, SCD, TK1, SLC2A10, POPDC1, ABCB5, ECM1, XYLT2, KCNK2, ADM, RTL1, RPSAP7, SCUBE3, MT2A, WNT2B, RBPMS, ARMCX7P, RPL21P42, RPS11P6,
MICB, CNTN3, CTNNAL1, MTRNR2L7, RPL21P17, ADAM33, LDHAP1, GREM1, EXD1, ANXA2P1, SH3RF1, EEF1A1P26, VENTXP4, AHNAK2, STX2, PAMR1, BTN2A3P, OR10V3P, TSPAN5, TMEM87B, GAPDHP28, TSTD3P, AK5, SMPD1, TFPI,
MS4A10, RPS14P4, TXNDC9, LGMNP1, RPL23P11, CFAP157, PRKCA, CLIP3, CTSLP2, PDCD6IPP1, RAB13, NECAB1, CYBRD1, S100A13, RPL7P37, BMS1P15, HNF1B, PLA2R1, LUM, PGAM1P5, SPARC, PLAU, PLCD3, SLC26A4, JDP2,
BZW1P1, NOCT, GREM2, FAM74A4, MTCO3P13, H2BC26, POTEE, CDKN2C, NRIP3, FBLN2, DBIL5P2, ZIM3, PDGFRB, H3P4, CFAP206, TMED10P2, PRSS12, TWIST1, PGA3, MYL6P2, HSP90AA4P, CD9, CPED1, KLB, FDPSP5,
FKBP14, LXN, RAB11FIP5, NAV2, CHST14, TRPV3, CAMK2N1, PRND, LRRC56, STMND1, EEF1A1P9, CDC42P3, RPL21P44, GCNT4, SNCAIP, LTBP1, HES2, ACTG1P2, MFAP4, LHFPL6, DLG5, RPL21P6, CIART, TMEM53, PRDX1P1,
EFEMP1, DSTN, RPL22L1, NGF, NOS2P3, VAMP5, DPP4, RPL7P50, PKMP2, CSTL1, IHO1, FAM204CP, BHMT2, RUNX2, ANXA2P3, RPL7P8, CEACAM8, UACA, GATA2, AKR1B1P1, RPL23P2, FGD5P1, HOXC11, ADGRG2, KIF18B,
TOM1L1, DOCK1, DYDC1, BRDT, SLC22A11, SPHKAP, RPS6P22, MMP16, CDC42BPA, VIM, PRR16, MOSPD1, LOX, FEZ2, NPM1P6

Gene set: FORESKIN FIBROBLAST
